Emphysema
Homo sapiens, Enrichr library PhenGenI Association 2021

Set type: genes mapped to variants associated with a trait
Resource: https://www.ncbi.nlm.nih.gov/gap/phegeni

Genes (69):
QRSL1P1, RAB4B, MIR4300, SERPINA10, PPARGC1A, MIA-RAB4B, OR8B2, ARL6IP1P3, THAP12P3, RPS26P52, PRRX1, TWSG1, HSP90AA4P, BICD1, LYPLAL1, CICP17, MBL2, RPL10P16, CHRNA5, XCL2, ARL15, PARD3, TMEM72-AS1, ADARB2, HPRT1P2,
LINC00276, RPL23P11, UNC13C, CSMD1, TUNAR, HSPA8P12, RPL19P11, HHIP-AS1, MMP12, R3HDM2P2, DLC1, PCK1, RAB4B-EGLN2, CHRNA3, HYKK, LINC00648, HLA-DQB1, MIR7160, CHRNA4, RPL18P1, LINC01505, TGFB2, KIF16B, MIR573, GRIK2,
MGAT5B, DNAH5, TRPC3, NACAP9, NRG1, ZNF791, MMP3, AGER, ANKRD12, KRT18P51, SNHG20, LOC100130587, FZD10-AS1, MRTFB, POM121L12, BLTP1, LSAMP, MROH9, MTCO3P1
